Organism: Homo sapiens
Source: Harmonizome dataset HPO Gene-Disease Associations
Set type: phenotype
Association: gene-phenotype associations by mapping disease genes to disease phenotypes
Measurement: association by data aggregation

Genes (6):
- HBB (hemoglobin subunit beta)
- HBG1 (hemoglobin subunit gamma 1)
- HBG2 (hemoglobin subunit gamma 2)
- RPL5 (ribosomal protein L5)
- RPS24 (ribosomal protein S24)
- SBDS (SBDS ribosome maturation factor)

Gene set: persistence of hemoglobin f
Hemoglobin F (HbF) contains two globin alpha chains and two globin gamma chains. It is the main form of hemoglobin in the fetus during the last seven months of intrauterine development and in the half year of postnatal life. In adults it normally makes up less than one percent of all hemoglobiin. This term refers to an increase in HbF above this limit. In beta thalassemia major, it may represent over 90 percent of all hemoglobin, and in beta thalassemia minor it may make up between 0.5 to 4 percent. (Human Phenotype Ontology, HP_0011904)
Link: http://compbio.charite.de/hpoweb/showterm?id=HP:0011904
